Set: Nephrocalcinosis
Species: Homo sapiens
Database: Enrichr library GeDiPNet 2023
Set type: genes associated with a disease
Resource: http://gedipnet.bicnirrh.res.in/

Genes (66):
- ABCC6 (ATP binding cassette subfamily C member 6)
- AGXT (alanine--glyoxylate aminotransferase)
- ALMS1 (ALMS1 centrosome and basal body associated protein)
- ALPL (alkaline phosphatase, biomineralization associated)
- AMMECR1 (AMMECR nuclear protein 1)
- ATP6V0A4 (ATPase H+ transporting V0 subunit a4)
- ATP6V1B1 (ATPase H+ transporting V1 subunit B1)
- BAZ1B (bromodomain adjacent to zinc finger domain 1B)
- BTNL2 (butyrophilin like 2)
- CASR (calcium sensing receptor)
- CDC73 (cell division cycle 73)
- CDKN1C (cyclin dependent kinase inhibitor 1C)
- CLCN5 (Cl-/H+ antiporter 5)
- CLDN16 (claudin 16)
- CLDN19 (claudin 19)
- CLIP2 (CAP-Gly domain containing linker protein 2)
- CLPB (ClpB family mitochondrial disaggregase)
- COL4A3 (collagen type IV alpha 3 chain)
- CYP24A1 (cytochrome P450 family 24 subfamily A member 1)
- DNAJC21 (DnaJ heat shock protein family (Hsp40) member C21)
- ELN (elastin)
- ENPP1 (ectonucleotide pyrophosphatase/phosphodiesterase 1)
- FAH (fumarylacetoacetate hydrolase)
- FAM20A (FAM20A golgi associated secretory pathway pseudokinase)
- FBN1 (fibrillin 1)
- GALNT3 (polypeptide N-acetylgalactosaminyltransferase 3)
- GATA3 (GATA binding protein 3)
- GCM2 (GCM transcription factor 2)
- GNA11 (G protein subunit alpha 11)
- GRHPR (glyoxylate and hydroxypyruvate reductase)
- GTF2I (general transcription factor IIi)
- GTF2IRD1 (GTF2I repeat domain containing 1)
- H19 (H19 imprinted maternally expressed transcript)
- H19-ICR
- HLA-DRB1 (major histocompatibility complex, class II, DR beta 1)
- HNF4A (hepatocyte nuclear factor 4 alpha)
- HOGA1 (4-hydroxy-2-oxoglutarate aldolase 1)
- HSD11B2 (hydroxysteroid 11-beta dehydrogenase 2)
- IGF2 (insulin like growth factor 2)
- KCNJ1 (potassium inwardly rectifying channel subfamily J member 1)
- KCNQ1 (potassium voltage-gated channel subfamily Q member 1)
- KCNQ1OT1 (KCNQ1 opposite strand/antisense transcript 1)
- LIMK1 (LIM domain kinase 1)
- MEFV (MEFV innate immunity regulator, pyrin)
- MEN1 (menin 1)
- MYO5B (myosin VB)
- OCRL (OCRL inositol polyphosphate-5-phosphatase)
- PEX3 (peroxisomal biogenesis factor 3)
- PHEX (phosphate regulating endopeptidase X-linked)
- PIGT (phosphatidylinositol glycan anchor biosynthesis class T)
- POMC (proopiomelanocortin)
- PTH1R (parathyroid hormone 1 receptor)
- RFC2 (replication factor C subunit 2)
- SBDS (SBDS ribosome maturation factor)
- SLC12A1 (solute carrier family 12 member 1)
- SLC26A1 (solute carrier family 26 member 1)
- SLC34A1 (solute carrier family 34 member 1)
- SLC3A1 (solute carrier family 3 member 1)
- SLC4A1 (solute carrier family 4 member 1 (Diego blood group))
- SRP54 (signal recognition particle 54)
- STX3 (syntaxin 3)
- TBC1D24 (TBC1 domain family member 24)
- TBL2 (transducin beta like 2)
- VAX2 (ventral anterior homeobox 2)
- VIPAS39 (VPS33B interacting protein, apical-basolateral polarity regulator, spe-39 homolog)
- VPS33B (VPS33B late endosome and lysosome associated)
